Set: systemic lupus erythematosus
Species: Homo sapiens
Database: Harmonizome dataset GWASdb SNP-Disease Associations
Description: A lupus erythematosus that is an inflammation of connective tissue marked by skin rashes, joint pain and swelling, inflammation of the kidneys and inflammation of the tissue surrounding the heart. (Human Disease Ontology, DOID_9074)
Link: http://jjwanglab.org/gwasdb/gwasdb2/gwasdb2/go_trait/DOID:9074
Set type: disease
Association: gene-disease associations by manual GWAS curation
Measurement: genetic association by data aggregation from genome-wide association and other genetic association studies

Genes (136):
MSH5, CFB, TSBP1, STAT4, HLA-DRA, TNXB, HLA-DQA1, ITGAM, HLA-DQB2, TNPO3, TNFAIP3, GPR19, UBE2L3, CD80, RASGRP3, BLK, BLTP3A, CDKN1B, WDFY4, LOC100506023, ILRUN, SLC15A4, ETS1, XKR6, ITGAX,
BANK1, PXK, ARID5B, KIAA0319L, PHRF1, FAM167A-AS1, LRRC18, TNIP1, LYN, IRF5, AFF1, LRMDA, ELF1, NOTCH4, UQCC2, CREBL2, JAZF1, HIP1, MUC22, CLDN10, C2, APOM, IL12RB2, WHR1, NMNAT2,
SCUBE1, ATG5, ICA1, SAMD9L, CD247, ANKS1A, CLEC16A, ZSCAN26, AVEN, ZNF112, MUC21, LAMC2, LINC00305, FCGR2A, GRB2, CLCA1, BANP, MACROD2, DLG2, RAMP1, CNTNAP2, ITPR3, BBS5, LEF1, GRK4,
YDJC, AUH, UPK1B, DPH2, ABCC9, STPG2, TTC7A, NTNG2, SLC29A3, RHPN2, TMTC1, PDE4B, ANKRD44, ANXA6, ITPR1, TCF19, LY6G6C, APOBEC4, ZSCAN31, POLR1H, IKZF3, OR4A15, SEZ6L2, MOB3B, NEGR1,
BTN2A1, NAALADL2, TMC2, HSPA1B, PGBD1, SKIC2, HCG9, HECW1, SRCIN1, PRRC2A, CYP1B1, EHMT2, PLXNA4, ADARB2, MUCL3, RNF39, SORCS2, PUM1, PVT1, CTNNA3, TSPAN11, VWA7, PPM1H, HIC2, PLCB1,
ARPC5, LPAR1, AVL9, LRRC20, PALM2AKAP2, VSIG2, TMEM39A, IP6K3, RSBN1, SOX5, MCAT
